Organism: Homo sapiens
Source: Rat Genome Database disease ontology annotations
Evidence codes: IAGP association of genotype and phenotype

Genes annotated directly (1):
- TERT (telomerase reverse transcriptase): IAGP from ClinVar PMID:17785587

Disease: autosomal recessive dyskeratosis congenita 4
A dyskeratosis congenita that has material basis in an autosomal recessive mutation of the TERT gene on chromosome 5p15.33.
Identifier: DOID:0070021
Synonyms: DKCB4
Parent terms: is a Autosomal Recessive Dyskeratosis Congenita
